# PD094269

Organism: Homo sapiens
Source: Probes & Drugs

Targets (5):
- HTR1A (5-hydroxytryptamine receptor 1A): biochemical pActivity 7.02
- HTR1B (5-hydroxytryptamine receptor 1B): biochemical pActivity 5.98
- HTR2A (5-hydroxytryptamine receptor 2A): biochemical pActivity 6.14
- HTR2B (5-hydroxytryptamine receptor 2B): biochemical pActivity 6.14
- HTR2C (5-hydroxytryptamine receptor 2C): biochemical pActivity 6.14
